Organism: Drosophila melanogaster
Source: Alliance of Genome Resources curated wild-type expression

Genes expressed here (2):
- dsx (doublesex): (adult stage, in situ reporter) PMID:24991959
- fru (fruitless): (adult stage, in situ reporter) PMID:24991959

Structure: adult doublesex pC2 (male) neuron
Doublesex-expressing neuron of the male that is part of a cluster in the posterior region of the protocerebrum. There are more of these cells in the male than pC2 (female) cells in the female. Many of these are activated by the presence of females, but not males (Takayanagi-Kiya and Kiya, 2019). Approximately 26 of these cells per hemisphere arise from the CP3 (DL2) neuroblast (Ren et al., 2016).
Identifier: FBbt:00047351
Synonyms: doublesex-expressing posterior Cell-2 (male); dsx-expressing posterior Cell-2 (male); dsx-pC2 (male)
Parent terms: is a adult doublesex pC2 neuron; part of male organism
Child terms with annotated genes: adult doublesex pC2l (male) neuron (1); adult doublesex pC2m (male) neuron (1)
